periderm (part 2 of 2)
Danio rerio, Alliance of Genome Resources curated wild-type expression

The outermost epidermal layer covering the fish at embryonic stages; derived from the EVL and thought to eventually be replaced by the superficial stratum of the epidermis. Sometimes used synonymously with EVL.

Identifier: ZFA:0001185
Parent terms: is a anatomical entity; is a epithelium; part of ectoderm
Aspect: zebrafish anatomy

Genes expressed here, continued:
- smad7: (Segmentation:10-13 somites, RNA in situ); (Segmentation:1-4 somites, RNA in situ); 2 more
- fut9d: (Pharyngula:Prim-5, RNA in situ); (Segmentation:26+ somites, RNA in situ); 1 more
- ildr1a: (Gastrula:50%-epiboly, RNA in situ); (Gastrula:90%-epiboly, RNA in situ); 8 more
- pmm2: (Pharyngula:Prim-5, RNA in situ); (Segmentation:26+ somites, RNA in situ); 2 more
- col1a1a: (Segmentation:14-19 somites, RNA in situ); (Segmentation:20-25 somites, RNA in situ); 2 more
- alas1: (Gastrula:75%-epiboly, RNA in situ); (Gastrula:Shield, RNA in situ); 8 more
- bdnf: (Segmentation:5-9 somites, immunohistochemistry) PMID:11600319
- serinc2: (Gastrula:Germ-ring, RNA in situ); (Segmentation:5-9 somites, RNA in situ); 8 more
- sb:cb878: (Segmentation:20-25 somites, RNA in situ); (Segmentation:14-19 somites, RNA in situ); 11 more
- emx2: (Segmentation:14-19 somites, RNA in situ); (Segmentation:5-9 somites, RNA in situ); 2 more
- dlx2a: (Segmentation:14-19 somites, RNA in situ)
- abca12: (Segmentation:20-25 somites, RNA in situ); (Gastrula:Shield, RNA in situ); 11 more
- chsy1: (Segmentation:26+ somites, RNA in situ); (Pharyngula:Prim-5, RNA in situ); 2 more
- mvp: (Segmentation:14-19 somites, RNA in situ); (Segmentation:26+ somites, RNA in situ); 2 more
- gmppab: (Segmentation:14-19 somites, RNA in situ); (Segmentation:10-13 somites, RNA in situ); 2 more
- rrbp1b: (Pharyngula:Prim-5, RNA in situ); (Segmentation:14-19 somites, RNA in situ); 2 more
- smad9 (SMAD family member 9): (Segmentation:1-4 somites, RNA in situ); (Segmentation:5-9 somites, RNA in situ); 1 more
- isl2a: (Segmentation:10-13 somites, RNA in situ); (Segmentation:14-19 somites, RNA in situ); 2 more
- frem3: (Segmentation:5-9 somites, RNA in situ); (Segmentation:14-19 somites, RNA in situ); 2 more
- sb:cb258: (Gastrula:Bud, RNA in situ); (Gastrula:75%-epiboly, RNA in situ); 11 more
- eppk1: (Segmentation:5-9 somites, RNA in situ); (Segmentation:10-13 somites, RNA in situ); 11 more
- sb:cb113: (Segmentation:20-25 somites, RNA in situ); (Pharyngula:Prim-5, RNA in situ); 1 more
- capns1b: (Segmentation:5-9 somites, RNA in situ); (Segmentation:5-9 somites, RNA in situ) PMID:18265014; 7 more
- cpt1a2b: (Segmentation:14-19 somites, RNA in situ); (Segmentation:10-13 somites, RNA in situ); 2 more
- kdelr2a: (Segmentation:26+ somites, RNA in situ); (Segmentation:20-25 somites, RNA in situ); 1 more
- waslb: (Gastrula:75%-epiboly, RNA in situ); (Segmentation:14-19 somites, RNA in situ); 8 more
- tjp3: (Segmentation:10-13 somites, RNA in situ); (Gastrula:Bud, RNA in situ); 7 more
- hey1: (Segmentation:14-19 somites, RNA in situ)
- cyriba: (Segmentation:14-19 somites, RNA in situ); (Pharyngula:Prim-5, RNA in situ); 2 more
- cdon: (Segmentation:26+ somites, RNA in situ); (Segmentation:20-25 somites, RNA in situ); 2 more
- dspa (desmoplakin a): (Gastrula:Germ-ring, RNA in situ); (Gastrula:Bud, RNA in situ); 11 more
- pcdh7b: (Segmentation:14-19 somites, RNA in situ)
- hk2: (Pharyngula:Prim-5, RNA in situ); (Segmentation:20-25 somites, RNA in situ); 1 more
- ywhaz: (Gastrula:90%-epiboly, RNA in situ); (Gastrula:75%-epiboly, RNA in situ); 11 more
- soul2: (Segmentation:1-4 somites, RNA in situ); (Gastrula:75%-epiboly, RNA in situ); 8 more
- osbpl7: (Gastrula:90%-epiboly, RNA in situ); (Gastrula:Shield, RNA in situ); 11 more
- zgc:92360: (Segmentation:14-19 somites, RNA in situ); (Segmentation:5-9 somites, RNA in situ); 2 more
- cers5: (Gastrula:Bud, RNA in situ); (Gastrula:Germ-ring, RNA in situ); 9 more
- aldh3b1: (Segmentation:10-13 somites, RNA in situ); (Gastrula:50%-epiboly, RNA in situ); 11 more
- klf17: (Segmentation:14-19 somites, RNA in situ)
- bmp5: (Segmentation:20-25 somites, RNA in situ); (Segmentation:26+ somites, RNA in situ); 2 more
- krt91: (Segmentation:5-9 somites, RNA in situ); (Segmentation:1-4 somites, RNA in situ); 3 more
- bmp4: (Segmentation:1-4 somites, RNA in situ); (Segmentation:10-13 somites, RNA in situ); 1 more
- itga3b: (Pharyngula:Prim-5, RNA in situ); (Segmentation:1-4 somites, RNA in situ); 5 more
- abcb5: (Segmentation:5-9 somites, RNA in situ); (Segmentation:1-4 somites, RNA in situ); 2 more
- si:dkey-222f8.3: (Gastrula:Bud, RNA in situ); (Gastrula:Germ-ring, RNA in situ); 8 more
- elf1: (Segmentation:14-19 somites, RNA in situ); (Segmentation:5-9 somites, RNA in situ); 2 more
- tmem231: (Segmentation:1-4 somites, RNA in situ); (Segmentation:5-9 somites, RNA in situ); 2 more
- cyp26a1: (Segmentation:14-19 somites, RNA in situ); (Segmentation:20-25 somites, RNA in situ); 5 more
- sb:cb922: (Segmentation:20-25 somites, RNA in situ); (Segmentation:26+ somites, RNA in situ); 1 more
- krt18a.1: (Segmentation:5-9 somites, RNA in situ); (Segmentation:14-19 somites, RNA in situ); 12 more
- adipor1b: (Gastrula:50%-epiboly, RNA in situ); (Gastrula:Bud, RNA in situ); 8 more
- ptpn2b: (Gastrula:Bud, RNA in situ); (Gastrula:Germ-ring, RNA in situ); 8 more
- cyp2k16: (Segmentation:14-19 somites, RNA in situ)
- xbp1: (Pharyngula:Prim-5, RNA in situ); (Segmentation:20-25 somites, RNA in situ); 2 more
- crabp2a: (Segmentation:14-19 somites, RNA in situ) PMID:15661643; (Segmentation:14-19 somites, RNA in situ); 4 more
- zgc:174890: (Gastrula:50%-epiboly, RNA in situ); (Segmentation:14-19 somites, RNA in situ); 11 more
- abcc4: (Segmentation:14-19 somites, RNA in situ); (Segmentation:5-9 somites, RNA in situ); 2 more
- tagln2: (Gastrula:75%-epiboly, RNA in situ); (Gastrula:Germ-ring, RNA in situ); 11 more
- tomm22: (Pharyngula:Prim-5, RNA in situ); (Gastrula:90%-epiboly, RNA in situ); 11 more
- cyt1: (Segmentation:20-25 somites, RNA in situ); (Gastrula:Bud, RNA in situ); 3 more
- zgc:162964: (Gastrula:90%-epiboly, RNA in situ); (Gastrula:75%-epiboly, RNA in situ); 4 more
- gadd45ba: (Gastrula:Germ-ring, RNA in situ); (Gastrula:90%-epiboly, RNA in situ); 4 more
- si:dkey-112a7.4: (Gastrula:Germ-ring, RNA in situ); (Gastrula:Shield, RNA in situ); 4 more
- asph: (Segmentation:26+ somites, RNA in situ); (Pharyngula:Prim-5, RNA in situ); 1 more
- sp8a: (Segmentation:14-19 somites, RNA in situ); (Pharyngula:Prim-5, RNA in situ); 2 more
- wipf3: (Gastrula:50%-epiboly, RNA in situ); (Gastrula:90%-epiboly, RNA in situ); 4 more
- gmds: (Segmentation:10-13 somites, RNA in situ); (Segmentation:14-19 somites, RNA in situ); 2 more
- egfl6: (Segmentation:14-19 somites, RNA in situ); (Pharyngula:Prim-5, RNA in situ); 2 more
- arl3l1: (Segmentation:1-4 somites, RNA in situ); (Segmentation:5-9 somites, RNA in situ); 2 more
- fibinb: (Segmentation:26+ somites, RNA in situ); (Pharyngula:Prim-5, RNA in situ); 1 more
- fn1a: (Segmentation:10-13 somites, RNA in situ); (Segmentation:1-4 somites, RNA in situ); 1 more
- cd9b: (Segmentation:20-25 somites, RNA in situ); (Segmentation:10-13 somites, RNA in situ); 11 more
- selenon: (Segmentation:26+ somites, RNA in situ); (Segmentation:20-25 somites, RNA in situ); 1 more
- vcana: (Segmentation:14-19 somites, RNA in situ)
- naalad2: (Segmentation:20-25 somites, RNA in situ); (Segmentation:26+ somites, RNA in situ); 2 more
- papss2b: (Gastrula:75%-epiboly, RNA in situ); (Segmentation:10-13 somites, RNA in situ); 11 more
- aldh18a1: (Segmentation:20-25 somites, RNA in situ); (Pharyngula:Prim-5, RNA in situ); 1 more
- snx8a: (Gastrula:Germ-ring, RNA in situ); (Gastrula:Shield, RNA in situ); 4 more
- cxcr4a: (Pharyngula:Prim-5, RNA in situ); (Segmentation:26+ somites, RNA in situ); 5 more
- homer2 (homer scaffold protein 2): (Segmentation:10-13 somites, RNA in situ); (Segmentation:5-9 somites, RNA in situ); 2 more
- nherf1a: (Segmentation:26+ somites, RNA in situ); (Pharyngula:Prim-5, RNA in situ); 7 more
- aclya (ATP citrate lyase a): (Segmentation:14-19 somites, RNA in situ)
- cebpb: (Gastrula:90%-epiboly, RNA in situ); (Gastrula:Shield, RNA in situ); 5 more
- sh3gl1a: (Segmentation:26+ somites, RNA in situ); (Segmentation:5-9 somites, RNA in situ); 11 more
- rbp7a: (Segmentation:5-9 somites, RNA in situ) PMID:20398800
- krt97: (Segmentation:26+ somites, RNA in situ); (Segmentation:10-13 somites, RNA in situ); 13 more
- sec61a1b (SEC61 translocon subunit alpha 1b): (Segmentation:14-19 somites, RNA in situ)
- sb:cb429: (Segmentation:14-19 somites, RNA in situ); (Pharyngula:Prim-5, RNA in situ); 5 more
- idh1: (Segmentation:26+ somites, RNA in situ); (Segmentation:10-13 somites, RNA in situ) PMID:24588364; 6 more
- fkbp10b: (Segmentation:20-25 somites, RNA in situ); (Segmentation:26+ somites, RNA in situ); 1 more
- sall4: (Segmentation:10-13 somites, RNA in situ); (Segmentation:1-4 somites, RNA in situ); 1 more
- im:7151033 (im:7151033): (Segmentation:5-9 somites, RNA in situ); (Segmentation:10-13 somites, RNA in situ); 5 more
- tent5ba: (Segmentation:20-25 somites, RNA in situ); (Pharyngula:Prim-5, RNA in situ); 1 more
- selenow1 (selenoprotein W, 1): (Segmentation:20-25 somites, RNA in situ); (Pharyngula:Prim-5, RNA in situ); 1 more
- sdf4: (Segmentation:14-19 somites, RNA in situ)
- lima1a: (Segmentation:1-4 somites, RNA in situ); (Segmentation:5-9 somites, RNA in situ); 5 more
- zgc:92313: (Gastrula:Shield, RNA in situ); (Gastrula:Bud, RNA in situ); 8 more
- fn1b: (Segmentation:26+ somites, RNA in situ); (Segmentation:20-25 somites, RNA in situ); 1 more
- alcama: (Segmentation:5-9 somites, RNA in situ); (Segmentation:10-13 somites, RNA in situ); 4 more
- im:5911856: (Segmentation:20-25 somites, RNA in situ); (Segmentation:1-4 somites, RNA in situ); 5 more
- slc15a4: (Segmentation:20-25 somites, RNA in situ); (Segmentation:26+ somites, RNA in situ); 1 more
- slc25a55a: (Segmentation:10-13 somites, RNA in situ); (Gastrula:Bud, RNA in situ); 8 more
- btr30: (Gastrula:Germ-ring, RNA in situ); (Segmentation:1-4 somites, RNA in situ); 11 more
- scinla: (Segmentation:20-25 somites, RNA in situ)
- vcam1b: (Segmentation:14-19 somites, RNA in situ)
- crabp2b: (Segmentation:10-13 somites, RNA in situ); (Segmentation:1-4 somites, RNA in situ); 3 more
- stap2b: (Segmentation:14-19 somites, RNA in situ); (Segmentation:5-9 somites, RNA in situ); 2 more
- elovl1b: (Segmentation:14-19 somites, RNA in situ)
- elovl7b: (Segmentation:5-9 somites, RNA in situ); (Segmentation:10-13 somites, RNA in situ); 2 more
- nav3: (Segmentation:14-19 somites, RNA in situ)
- plpp2b: (Segmentation:1-4 somites, RNA in situ); (Segmentation:5-9 somites, RNA in situ); 2 more
- hddc3: (Segmentation:5-9 somites, RNA in situ); (Segmentation:1-4 somites, RNA in situ); 2 more
- gsnb: (Segmentation:5-9 somites, RNA in situ); (Segmentation:1-4 somites, RNA in situ); 1 more
- alcamb: (Segmentation:20-25 somites, RNA in situ) PMID:16750657
- lpla: (Segmentation:14-19 somites, RNA in situ)
- serp1: (Segmentation:26+ somites, RNA in situ); (Pharyngula:Prim-5, RNA in situ); 1 more
- pdia5: (Pharyngula:Prim-5, RNA in situ); (Segmentation:20-25 somites, RNA in situ); 1 more
- fgf10a (fibroblast growth factor 10a): (Segmentation:14-19 somites, RNA in situ)
- col15a1a: (Segmentation:20-25 somites, RNA in situ); (Pharyngula:Prim-5, RNA in situ); 1 more
- cebp1 (CCAAT/enhancer binding protein (C/EBP) 1): (Segmentation:1-4 somites, RNA in situ); (Segmentation:14-19 somites, RNA in situ); 2 more
- hdlbpa (high density lipoprotein binding protein a): (Segmentation:26+ somites, RNA in situ); (Pharyngula:Prim-5, RNA in situ); 1 more
- aldob (aldolase, fructose-bisphosphate B): (Gastrula:Bud, RNA in situ)
- col11a1a: (Pharyngula:Prim-5, RNA in situ); (Segmentation:26+ somites, RNA in situ); 1 more
- pdxdc1: (Segmentation:1-4 somites, RNA in situ); (Segmentation:5-9 somites, RNA in situ); 2 more
- tln1: (Segmentation:26+ somites, RNA in situ); (Segmentation:14-19 somites, RNA in situ); 2 more
- cki: (Gastrula:50%-epiboly, RNA in situ); (Segmentation:14-19 somites, RNA in situ); 11 more
- actc1b (actin alpha cardiac muscle 1b): (Gastrula:Bud, RNA in situ)
- plekhf1: (Segmentation:5-9 somites, RNA in situ); (Gastrula:Bud, RNA in situ); 8 more
- ptges: (Segmentation:1-4 somites, RNA in situ); (Segmentation:10-13 somites, RNA in situ); 2 more
- glud1a: (Gastrula:Bud, RNA in situ)
- cavin2b: (Segmentation:14-19 somites, RNA in situ); (Segmentation:10-13 somites, RNA in situ); 2 more
- dnmt3bb.1: (Pharyngula:Prim-5, RNA in situ); (Segmentation:10-13 somites, RNA in situ); 5 more
- otx2a: (Segmentation:10-13 somites, RNA in situ); (Segmentation:1-4 somites, RNA in situ); 2 more
- capns1a (calpain, small subunit 1 a): (Gastrula:50%-epiboly, RNA in situ); (Segmentation:10-13 somites, RNA in situ); 13 more
- col27a1a: (Segmentation:14-19 somites, RNA in situ)
- cldn7b: (Segmentation:26+ somites, RNA in situ); (Segmentation:20-25 somites, RNA in situ); 11 more
- adora2aa: (Segmentation:5-9 somites, RNA in situ) PMID:19070682
- ier5l: (Segmentation:5-9 somites, RNA in situ); (Segmentation:1-4 somites, RNA in situ); 1 more
- mxi1 (max interactor 1, dimerization protein): (Segmentation:14-19 somites, RNA in situ)
- ell2: (Segmentation:1-4 somites, RNA in situ); (Segmentation:10-13 somites, RNA in situ); 1 more
- im:6911434: (Segmentation:26+ somites, RNA in situ); (Segmentation:20-25 somites, RNA in situ); 1 more
- col18a1a: (Segmentation:10-13 somites, RNA in situ); (Segmentation:20-25 somites, RNA in situ); 5 more
- pak2a: (Segmentation:20-25 somites, RNA in situ); (Segmentation:14-19 somites, RNA in situ); 5 more
- elovl7a: (Gastrula:50%-epiboly, RNA in situ); (Segmentation:14-19 somites, RNA in situ); 11 more
- cldnb: (Segmentation:10-13 somites, RNA in situ); (Segmentation:1-4 somites, RNA in situ); 1 more
- clcn7: (Gastrula:Bud, RNA in situ) PMID:30867839
- pitpnaa: (Segmentation:26+ somites, RNA in situ); (Pharyngula:Prim-5, RNA in situ); 1 more
- lama5: (Segmentation:26+ somites, RNA in situ); (Segmentation:5-9 somites, RNA in situ); 11 more
- cyp2y3: (Segmentation:20-25 somites, RNA in situ); (Pharyngula:Prim-5, RNA in situ); 11 more
- ckap4: (Segmentation:5-9 somites, RNA in situ); (Segmentation:14-19 somites, RNA in situ); 2 more
- pard3ba: (Segmentation:5-9 somites, RNA in situ); (Segmentation:10-13 somites, RNA in situ); 1 more
- bambia: (Segmentation:1-4 somites, RNA in situ); (Segmentation:10-13 somites, RNA in situ); 5 more
- im:7158514: (Segmentation:14-19 somites, RNA in situ)
- col15a1b: (Segmentation:14-19 somites, RNA in situ)
- mgll: (Segmentation:26+ somites, RNA in situ); (Gastrula:90%-epiboly, RNA in situ); 11 more
- copg2: (Segmentation:14-19 somites, RNA in situ)
- arhgef25b: (Segmentation:10-13 somites, RNA in situ); (Segmentation:1-4 somites, RNA in situ); 2 more
- cldnf (claudin f): (Segmentation:5-9 somites, RNA in situ); (Segmentation:10-13 somites, RNA in situ); 2 more
- dtnbp1a: (Segmentation:26+ somites, RNA in situ); (Segmentation:20-25 somites, RNA in situ); 1 more
- agr1: (Segmentation:1-4 somites, RNA in situ) PMID:25630240; (Segmentation:20-25 somites, RNA in situ) PMID:25630240
- krt99: (Segmentation:10-13 somites, RNA in situ); (Segmentation:5-9 somites, RNA in situ); 11 more
- coro2aa: (Segmentation:1-4 somites, RNA in situ); (Segmentation:5-9 somites, RNA in situ); 2 more
- sb:cb247: (Segmentation:26+ somites, RNA in situ); (Pharyngula:Prim-5, RNA in situ); 1 more
- hspa5 (heat shock protein family A (Hsp70) member 5): (Segmentation:26+ somites, RNA in situ); (Segmentation:14-19 somites, RNA in situ); 2 more
- irf4b: (Segmentation:5-9 somites, RNA in situ); (Segmentation:10-13 somites, RNA in situ); 1 more
- zgc:111983: (Pharyngula:Prim-5, RNA in situ); (Segmentation:20-25 somites, RNA in situ); 2 more
- sall1a: (Segmentation:14-19 somites, RNA in situ)
- rab11al: (Segmentation:14-19 somites, RNA in situ); (Segmentation:10-13 somites, RNA in situ); 2 more
- coro1ca: (Segmentation:20-25 somites, RNA in situ); (Segmentation:26+ somites, RNA in situ); 1 more
- tfap2a: (Gastrula:90%-epiboly, RNA in situ); (Segmentation:5-9 somites, RNA in situ); 7 more
- cldne: (Segmentation:10-13 somites, RNA in situ); (Gastrula:90%-epiboly, RNA in situ); 11 more
- anxa1a: (Segmentation:14-19 somites, RNA in situ); (Segmentation:26+ somites, RNA in situ); 2 more
- tuba1b: (Segmentation:5-9 somites, RNA in situ); (Gastrula:Bud, RNA in situ); 2 more
- sptlc3: (Segmentation:5-9 somites, RNA in situ); (Segmentation:1-4 somites, RNA in situ); 1 more
- smad1: (Segmentation:1-4 somites, RNA in situ); (Segmentation:10-13 somites, RNA in situ); 1 more
- shisa2a: (Pharyngula:Prim-5, RNA in situ); (Segmentation:26+ somites, RNA in situ); 2 more
- evpla: (Pharyngula:Prim-5, RNA in situ); (Gastrula:Bud, RNA in situ); 11 more
- efna1b: (Pharyngula:Prim-5, RNA in situ); (Segmentation:5-9 somites, RNA in situ); 4 more
- gdf6a: (Segmentation:10-13 somites, RNA in situ); (Segmentation:20-25 somites, RNA in situ); 7 more
- nfkbiaa: (Segmentation:14-19 somites, RNA in situ)
- fam3c: (Gastrula:90%-epiboly, RNA in situ); (Gastrula:50%-epiboly, RNA in situ); 7 more
- ppl: (Segmentation:1-4 somites, RNA in situ); (Segmentation:20-25 somites, RNA in situ); 11 more
- slc25a24: (Segmentation:26+ somites, RNA in situ); (Pharyngula:Prim-5, RNA in situ); 2 more
- sb:cb631 (sb:cb631): (Segmentation:14-19 somites, RNA in situ)
- selenot1a (selenoprotein T, 1a): (Segmentation:20-25 somites, RNA in situ); (Segmentation:26+ somites, RNA in situ); 1 more
- sb:cb653: (Segmentation:14-19 somites, RNA in situ); (Segmentation:20-25 somites, RNA in situ); 2 more
- cotl1: (Segmentation:20-25 somites, RNA in situ); (Segmentation:26+ somites, RNA in situ); 1 more
- sult6b1: (Gastrula:75%-epiboly, RNA in situ); (Segmentation:10-13 somites, RNA in situ); 11 more
- calr3b: (Segmentation:14-19 somites, RNA in situ)
- cast: (Gastrula:90%-epiboly, RNA in situ); (Gastrula:Bud, RNA in situ); 13 more
- arhgef7b: (Gastrula:90%-epiboly, RNA in situ); (Gastrula:50%-epiboly, RNA in situ); 8 more
- arhgap29b: (Segmentation:10-13 somites, RNA in situ); (Segmentation:1-4 somites, RNA in situ); 1 more
- cdkn1ca: (Segmentation:14-19 somites, RNA in situ)
- alpi.1: (Segmentation:14-19 somites, RNA in situ)
- cdh1: (Segmentation:5-9 somites, RNA in situ); (Segmentation:14-19 somites, RNA in situ); 3 more
- irf2bp2a: (Segmentation:1-4 somites, RNA in situ); (Segmentation:10-13 somites, RNA in situ); 2 more
- lcp1: (Gastrula:50%-epiboly, RNA in situ); (Gastrula:Shield, RNA in situ); 7 more
- anxa11b: (Segmentation:14-19 somites, RNA in situ); (Segmentation:26+ somites, RNA in situ); 2 more
- rock2b: (Gastrula:50%-epiboly, RNA in situ); (Gastrula:Germ-ring, RNA in situ); 8 more
